# ZNF732 (zinc finger protein 732)

Organism: Homo sapiens
Source: ChEA3 tissue library, ovary
Content: genes co-expressed with the factor in samples of this tissue

Co-expressed genes (300):
RPL31P60 RP11-249L12.1 RP11-671E7.1 LRRC34P1 RP11-986E7.2 CCDC42 CEACAMP6 KRTAP21-4P MTCO3P31 SYNDIG1L AK2P2 STARP1 VPS26BP1 PRSS41 HNRNPCP1 RP11-409K15.1 IMMTP1 RP11-184I16.3 RP1-224A6.8 RPL23AP74 DBF4P1 LIPT1P1 ATP6AP1L RP11-106E7.1 AC006195.2
GSTM3P2 MESTP3 RP11-622C24.1 TXLNB RP11-311D14.1 IMP3P2 ELL2P1 UPF3AP2 RPL7P52 C3orf85 ACKR2 RPEP3 RP11-420K14.6 GAPDHP15 RP1-168P16.3 ZC3H10 HLA-J RP11-62C3.8 CISH H3C9P VDAC1P1 AC005033.6 LIPE CCDC28A BRI3BPP1
RP11-578F21.4 RPS27P25 WHAMMP2 PTTG3P CTA-963H5.5 GLUD1P3 ALDH7A1P1 PTP4A2 CRYZP1 HSP90AA4P RP11-524L6.2 LRRC37A6P AKAP3 RPL7P49 MPRIPP1 RS1 EIF4BP6 RP11-8H2.1 GPR149 OR2L1P EIF4BP3 LL0XNC01-221F2.2 RP11-155G15.3 POLI SESN1
RP11-556O9.4 RP11-62E14.2 BNIP3P39 AC002429.5 RP11-126O22.9 RP11-454P7.3 SRP72P2 KCTD16 KRT18P60 THUMPD1P1 CDK3 ZFP69B AC018638.1 SPATA32 ZIC3 ADAD2 RP3-468K18.7 OR5P3 RP11-606M12.1 PDZPH1P RP13-644M16.1 MTCO1P28 RP11-325P15.2 CTD-3105H18.14 ENTR1P2
GZF1 FTMT PROB1 RP11-440J4.2 RP11-1415C14.4 AC004158.1 GRK7 RP1-274L7.4 RPL4P6 XKRX AC109829.2 CD226 TBL1Y SREK1 KIAA1614 TRGV2 NPM1P30 ZNF286B EEF1A1P25 RPL23AP7 AL590235.1 LDHAL6FP TMEM14DP MTND1P10 CTD-2033D24.2
GUCA1A RP11-1319K7.1 RP11-195E2.2 NKAIN3 ZNF774 AC007256.5 PPP4R1L RP11-77K12.5 RP11-402J7.2 AC017081.1 AC017081.3 RBBP4P2 USP36 HTATSF1P1 AC002069.5 AC243945.1 PRDX2P3 YBX1P2 SPINK4 RP11-640M9.4 RP11-244F12.1 RP11-483E23.2 RP11-436M15.1 BCORP1 AC108925.1
MILR1 SLC22A25 PTGES3L ZNF442 IFT70A TRIM24 NDUFAF7 MTRF1LP2 BLACE AC066615.1 BDP1P AL023875.1 FBXL13 AC006042.8 FRG1BP RP11-134E15.2 RUSC1 GATC CRACD CGREF1 CTD-2006C1.10 HNRNPA1P72 TRAV13-2 PLPP4 NUP214
ZSCAN5DP RP11-753G20.2 PPFIA4 TPTEP1 TMC2 LHFPL4 ASB14 AC008810.1 AL135745.1 NR2E3 RP13-104F24.1 TTC6 RP4-635E18.9 USP42 RP11-1264N5.1 RPS10P14 RRN3P3 CYP2F1 CTD-2514C3.1 TIMM23B GATAD2B RP11-142C4.5 DENND10P1 AL136097.1 RP11-815J4.6
ZNF19 MARCHF8 AC016142.1 AC104981.1 AL133335.1 RP11-101E3.5 FSD1L RASSF6 RP11-526A4.1 RP3-423B22.5 AC136616.2 ZNF521 ZNF610 PPIAP13 CHMP4BP1 LLNLF-187D8.1 MARK2P4 CREG2 RP11-467H10.1 ZNF875 GAPDHP55 PPIG KRT18P32 STAT6 ARL15
CACYBPP2 LSM14A RP11-136C24.3 SHROOM3 CD101 RP11-697N18.3 RP11-391L3.5 GNAQP1 AC055733.1 TSPAN17 CALM2P3 DNAI1 CCIN RP11-6L6.2 AC159540.14 RPS11P6 CCL14 CACNA1E CMC2 GNRH1 RP11-313M3.1 RP11-749H20.3 NTPCR CRPPA PIP5K1B
NT5C3AP1 RNF183 AC004813.1 FKRP IDO2 PMM2 ZNF75D CTAGE7P SERBP1P6 ORC1 SPIN2A EGF RWDD4P2 ST20-MTHFS VN1R110P EXOSC1 TRPM8 RP11-153M7.3 RPS20P4 CREB3L1 PGLS ANKRD26P1 BCAM FAM227A KCNC4
PTPRB PABIR2 GTSF1 SMARCB1 RP11-369K16.1 PABPC1P4 SUDS3P1 DNAJB12 RP5-890O15.3 CEP126 FANK1 KCNRG YBX1P10 USP17L7 MOB3B DMC1 SAPCD1 WWP1 CDKN1B CXCL12 MYH1 ASS1P2 AC109486.1 ASTN1 HOXD3
